Organism: Homo sapiens
Source: Enrichr library BioPlanet 2019
Set type: genes taking part in a curated pathway
Resource: https://tripod.nih.gov/bioplanet/

Genes (1615):
A2M A4GALT AAAS AADAT AANAT AASDHPPT AASS ABAT ABCA1 ABCB1 ABCB11 ABCB4 ABCC3 ABCC5 ABCC8 ABCD1 ABCG1 ABCG2 ABCG5 ABCG8 ABHD5 ABO ACAA1 ACAA2 ACACA
ACACB ACAD8 ACADL ACADM ACADS ACADSB ACADVL ACAN ACAT1 ACAT2 ACER1 ACER2 ACER3 ACHE ACLY ACMSD ACO1 ACO2 ACOT8 ACOX1 ACOX2 ACOX3 ACP5 ACSL1 ACSL3
ACSL4 ACSL5 ACSL6 ACSM1 ACSM2A ACSM2B ACSM3 ACSM4 ACSM5 ACSS1 ACSS2 ACSS3 ACY1 ADA ADCY1 ADCY2 ADCY3 ADCY4 ADCY5 ADCY6 ADCY7 ADCY8 ADCY9 ADH1A ADH1B
ADH1C ADH4 ADH5 ADH6 ADH7 ADHFE1 ADI1 ADK ADO ADPGK ADRA2A ADRA2C ADSL ADSS1 ADSS2 AFMID AGK AGL AGMAT AGPAT1 AGPAT2 AGPAT3 AGPAT4 AGPAT5 AGPS
AGRN AGT AGXT AGXT2 AHCY AHCYL1 AHCYL2 AK1 AK2 AK4 AK5 AK7 AKAP5 AKR1A1 AKR1B1 AKR1B10 AKR1C4 AKR1D1 AKT1 ALAD ALAS1 ALAS2 ALB ALDH18A1 ALDH1A1
ALDH1A2 ALDH1A3 ALDH1B1 ALDH2 ALDH3A1 ALDH3A2 ALDH3B1 ALDH3B2 ALDH4A1 ALDH5A1 ALDH6A1 ALDH7A1 ALDH9A1 ALDOA ALDOB ALDOC ALG1 ALG10 ALG10B ALG11 ALG12 ALG13 ALG14 ALG2 ALG3
ALG5 ALG6 ALG8 ALG9 ALLC ALOX12 ALOX12B ALOX15 ALOX15B ALOX5 ALPG ALPI ALPL ALPP AMACR AMD1 AMDHD1 AMN AMPD1 AMPD2 AMPD3 AMT AMY1A AMY1B AMY1C
AMY2A AMY2B ANGPTL4 ANKRD1 ANPEP AOC2 AOC3 AOX1 APIP APOA1 APOA2 APOA4 APOA5 APOB APOC2 APOC3 APOE APRT AQP1 ARF1 ARF3 ARG1 ARG2 ARSA ARSB
ARSD ARSF ARSG ARSH ARSI ARSJ ARSK ARSL ASAH1 ASAH2 ASL ASMT ASNS ASS1 ATIC ATP5F1A ATP5F1B ATP5F1C ATP5F1D ATP5F1E ATP5MC1 ATP5MC1P5 ATP5MC2 ATP5MC3 ATP5ME
ATP5MF ATP5MG ATP5PB ATP5PD ATP5PF ATP5PO ATP6AP1 ATP6V0A1 ATP6V0A2 ATP6V0A4 ATP6V0B ATP6V0C ATP6V0D1 ATP6V0D2 ATP6V0E1 ATP6V0E2 ATP6V1A ATP6V1B1 ATP6V1B2 ATP6V1C1 ATP6V1C2 ATP6V1D ATP6V1E1 ATP6V1E2 ATP6V1F
ATP6V1G1 ATP6V1G2 ATP6V1G3 ATP6V1H AUH AZIN1 AZIN2 B3GALNT1 B3GALT1 B3GALT2 B3GALT4 B3GALT5 B3GALT6 B3GAT1 B3GAT2 B3GAT3 B3GNT1 B3GNT2 B3GNT3 B3GNT4 B3GNT5 B3GNT6 B3GNT7 B4GALNT1 B4GALT1
B4GALT2 B4GALT3 B4GALT4 B4GALT5 B4GALT6 B4GALT7 BAAT BBOX1 BCAN BCAT1 BCAT2 BCKDHA BCKDHB BCO1 BDH1 BDH2 BGN BHMT BLVRA BLVRB BMAL1 BMP1 BPGM BPNT1 BSG
BST1 BTD C1GALT1 C1GALT1C1 CA1 CA12 CA13 CA14 CA2 CA3 CA4 CA5A CA5B CA6 CA7 CA9 CACNA1A CACNA1C CACNA1D CACNA1E CACNA2D2 CACNB2 CACNB3 CAD CALM1
CARM1 CAT CAV1 CBR1 CBR3 CBS CCN2 CCNC CD36 CD38 CD44 CDA CDIPT CDK19 CDK8 CDO1 CDS1 CDS2 CDX2 CEL CEPT1 CERK CERS1 CERS2 CERS3
CERS4 CERS5 CERS6 CERT1 CES1 CES5A CETP CGA CGB3 CH25H CHAT CHD9 CHKA CHKB CHPF CHPF2 CHPT1 CHRM3 CHST1 CHST11 CHST12 CHST13 CHST14 CHST15 CHST2
CHST3 CHST5 CHST6 CHST7 CHST9 CHSY1 CHSY3 CKB CKM CKMT1A CKMT1B CKMT2 CLOCK CLPS CMAS CMBL CMPK1 CMPK2 CNDP1 CNDP2 COASY COMT COQ2 COQ3 COQ5
COQ6 COQ7 COX10 COX11 COX15 COX17 COX4I1 COX4I2 COX5A COX5B COX6A1 COX6A2 COX6B1 COX6B2 COX6C COX6CP3 COX7A2L COX7B COX7B2 COX7C COX8A COX8C COXFA4 COXFA4L2 CPOX
CPS1 CPT1A CPT1B CPT2 CRAT CREBBP CRLS1 CROT CRYL1 CS CSAD CSGALNACT1 CSGALNACT2 CSNK1G2 CSPG4 CSPG5 CTH CTNNB1 CTPS1 CTPS2 CTSA CUBN CYB5A CYB5R3 CYC1
CYCS CYP11A1 CYP11B1 CYP11B2 CYP17A1 CYP19A1 CYP1A1 CYP1A2 CYP1B1 CYP21A2 CYP24A1 CYP26A1 CYP26B1 CYP26C1 CYP27A1 CYP27B1 CYP2A13 CYP2A6 CYP2A7 CYP2B6 CYP2C18 CYP2C19 CYP2C8 CYP2C9 CYP2D6
CYP2E1 CYP2F1 CYP2J2 CYP2R1 CYP2S1 CYP2U1 CYP2W1 CYP39A1 CYP3A4 CYP3A43 CYP3A5 CYP3A7 CYP46A1 CYP4A11 CYP4A22 CYP4B1 CYP4F11 CYP4F12 CYP4F2 CYP4F3 CYP4F8 CYP51A1 CYP7A1 CYP7B1 CYP8B1
D2HGDH DAD1 DAO DBH DBT DCK DCN DCT DCTD DCXR DDC DDOST DECR1 DEGS1 DEGS2 DGAT1 DGAT2 DGKA DGKB DGKD DGKE DGKG DGKH DGKI DGKQ
DGKZ DGUOK DHCR24 DHCR7 DHFR DHODH DHRS3 DHRS4 DHRS4L2 DHRS9 DIO1 DIO2 DIO3 DLAT DLD DLST DMGDH DNM2 DNMT1 DNMT3A DNMT3B DNMT3L DOLK DPAGT1 DPM1
DPM2 DPM3 DPP4 DPYD DPYS DSE DTYMK DUT EARS2 EBP ECHS1 ECI1 EHHADH ELOVL1 ELOVL2 ELOVL3 ELOVL4 ELOVL5 ELOVL6 ELOVL7 ENO1 ENO2 ENO3 ENOPH1 ENPP1
ENPP3 ENPP7 EP300 EPHX2 EPRS1 ESRRA ETFA ETFB ETFDH ETHE1 ETNK1 ETNK2 EXT1 EXT2 EXTL1 EXTL3 FABP1 FABP4 FABP6 FADS1 FADS2 FAH FAR1 FAR2 FASN
FBP1 FBP2 FCSK FDFT1 FDPS FECH FFAR1 FFAR4 FH FHL2 FIG4 FLAD1 FMO1 FMO2 FMO3 FMOD FPGS FPGT FSHB FTCD FUT1 FUT2 FUT3 FUT4 FUT5
FUT6 FUT8 FUT9 G0S2 G6PC1 G6PC2 G6PC3 G6PD GAA GAD1 GAD2 GAL3ST1 GALC GALE GALK1 GALK2 GALNS GALNT1 GALNT10 GALNT11 GALNT12 GALNT13 GALNT14 GALNT15 GALNT16
GALNT17 GALNT18 GALNT2 GALNT3 GALNT4 GALNT5 GALNT6 GALNT7 GALNT8 GALNT9 GALNTL5 GALNTL6 GALT GAMT GANAB GANC GAPDH GAPDHS GART GATA4 GATM GBA1 GBA2 GBA3 GBE1
GBGT1 GC GCDH GCG GCGR GCH1 GCHFR GCK GCKR GCLC GCLM GCNT1 GCNT2 GCNT3 GCNT4 GDA GFPT1 GFPT2 GFUS GGCT GGPS1 GGT1 GGT2P GGT5 GGT6
GGT7 GIP GK GK2 GLA GLB1 GLCE GLDC GLIPR1 GLP1R GLRX GLS GLS2 GLUD1 GLUD2 GLUL GLYAT GLYCTK GM2A GMDS GMPPA GMPPB GMPR GMPR2 GMPS
GNA11 GNA14 GNA15 GNAI1 GNAI2 GNAO1 GNAQ GNAS GNAT3 GNB1 GNB2 GNB3 GNB4 GNB5 GNE GNG10 GNG11 GNG12 GNG13 GNG2 GNG3 GNG4 GNG5 GNG7 GNG8
GNGT1 GNGT2 GNPAT GNPDA1 GNPDA2 GNS GOT1 GOT2 GPAA1 GPAM GPAT2 GPAT3 GPAT4 GPC1 GPC2 GPC3 GPC4 GPC5 GPC6 GPCPD1 GPD1 GPD1L GPD2 GPHN GPI
GPR119 GPT GPT2 GPX1 GRHL1 GRHPR GRP GSR GSS GSTA1 GSTA2 GSTA3 GSTA4 GSTA5 GSTM1 GSTM4 GSTM5 GSTO1 GSTO2 GSTP1 GSTZ1 GUK1 GUSB GXYLT1 GXYLT2
GYG1 GYG2 GYS1 GYS2 H6PD HAAO HACL1 HADH HADHA HADHB HAL HAO1 HAO2 HAS1 HAS2 HAS3 HBA1 HBB HDAC3 HDC HEXA HEXB HGD HGSNAT HIBADH
HIBCH HK1 HK2 HK3 HLCS HMBS HMGCL HMGCR HMGCS1 HMGCS2 HMMR HMOX1 HMOX2 HPD HPGDS HPRT1 HPSE HPSE2 HS2ST1 HS3ST1 HS3ST2 HS3ST3A1 HS3ST3B1 HS3ST4 HS3ST5
HS3ST6 HS6ST1 HS6ST2 HS6ST3 HSD11B1 HSD11B2 HSD17B1 HSD17B10 HSD17B12 HSD17B2 HSD17B3 HSD17B4 HSD17B6 HSD17B7 HSD17B8 HSD3B1 HSD3B2 HSD3B7 HSP90AA1 HSPG2 HYAL1 HYAL2 HYAL3 HYAL4 HYI
IDH1 IDH2 IDH3A IDH3B IDH3G IDI1 IDI2 IDO1 IDO2 IDS IDUA IL4I1 IMPA1 IMPA2 IMPDH1 IMPDH2 INHA INHBA INHBB INHBC INHBE INPP1 INPP4A INPP4B INPP5A
INPP5B INPP5D INPP5E INPP5J INPP5K INPPL1 INS IPPK IQGAP1 ISL1 ISYNA1 ITPA ITPK1 ITPKA ITPKB ITPR1 ITPR2 ITPR3 IVD IYD JMJD7-PLA2G4B KCNB1 KCNC2 KCNG2 KCNJ11
KCNS3 KDSR KERA KHK KMO KYAT1 KYAT3 KYNU L2HGDH LALBA LAP3 LBR LCAT LCLAT1 LCT LDHA LDHAL6A LDHAL6B LDHB LDHC LDLR LDLRAP1 LEP LGMN LHB
LIAS LIPC LIPE LIPF LIPG LIPT1 LIPT2 LOC100288842 LOC644310 LOC727947 LPA LPCAT1 LPCAT2 LPCAT3 LPCAT4 LPGAT1 LPIN1 LPIN2 LPIN3 LPL LRAT LRP2 LSS LTA4H LTC4S
LUM LYPLA1 LYVE1 MAN1A1 MAN1A2 MAN1B1 MAN1C1 MAN2A1 MAN2A2 MAOA MAOB MAPDA MARCKS MAT1A MAT2A MAT2B MBOAT1 MBOAT2 MBOAT7 MCAT MCCC1 MCCC2 MCEE MDH1 MDH2
ME1 ME3 MECR MED1 MED10 MED11 MED12 MED13 MED13L MED14 MED15 MED16 MED17 MED18 MED19 MED20 MED21 MED22 MED23 MED24 MED25 MED26 MED27 MED29 MED30
MED31 MED4 MED6 MED7 MED8 MED9 MGAM MGAT1 MGAT2 MGAT3 MGAT4A MGAT4B MGAT5 MGAT5B MGLL MGST1 MGST2 MGST3 MLX MLXIPL MLYCD MMAB MMUT MOCOS MOCS1
MOCS2 MOCS3 MOGS MPI MPST MRI1 MSMO1 MT-ATP6 MT-ATP8 MT-CO1 MT-CO2 MT-CO3 MT-CYB MT-ND1 MT-ND2 MT-ND3 MT-ND4 MT-ND4L MT-ND5 MT-ND6 MTAP MTHFD1 MTHFD1L MTHFD2 MTHFD2L
MTHFR MTHFS MTM1 MTMR1 MTMR14 MTMR2 MTMR3 MTMR4 MTMR6 MTMR7 MTR MTTP MVD MVK NADK NADSYN1 NAGLU NAGS NAMPT NANP NANS NAPRT NAT1 NAT2 NCAN
NCOA1 NCOA2 NCOA3 NCOA6 NCOR1 NCOR2 NDST1 NDST2 NDST3 NDST4 NDUFA1 NDUFA10 NDUFA11 NDUFA12 NDUFA13 NDUFA2 NDUFA3 NDUFA5 NDUFA6 NDUFA7 NDUFA8 NDUFA9 NDUFAB1 NDUFB1 NDUFB10
NDUFB11 NDUFB2 NDUFB3 NDUFB4 NDUFB5 NDUFB6 NDUFB7 NDUFB8 NDUFB9 NDUFC1 NDUFC2 NDUFS1 NDUFS2 NDUFS3 NDUFS4 NDUFS5 NDUFS6 NDUFS7 NDUFS8 NDUFV1 NDUFV2 NDUFV3 NEU1 NEU2 NEU3
NEU4 NFS1 NFYA NFYB NFYC NME1 NME1-NME2 NME2 NME3 NME4 NME5 NME6 NME7 NMNAT1 NMNAT2 NMNAT3 NNMT NNT NOS1 NOS2 NOS3 NOSIP NOSTRIN NPAS2 NPC1L1
NQO1 NR1D1 NRF1 NSDHL NT5C NT5C1A NT5C1B NT5C2 NT5C3A NT5E NT5M NUP107 NUP133 NUP153 NUP155 NUP160 NUP188 NUP205 NUP210 NUP214 NUP35 NUP37 NUP42 NUP43 NUP50
NUP54 NUP58 NUP62 NUP85 NUP88 NUP93 NUP98 OAT OAZ1 OAZ2 OAZ3 OCRL ODC1 OGDH OGDHL OGN OLAH OMD OPLAH OSBP OTC OXCT1 OXSM P4HA1 P4HA2
P4HA3 P4HB PAFAH1B1 PAFAH1B2 PAFAH1B3 PAFAH2 PAH PAICS PANK1 PANK2 PANK3 PANK4 PAOX PAPSS1 PAPSS2 PAX6 PC PCBD1 PCCA PCCB PCK1 PCK2 PCSK1 PCYT1A PCYT1B
PCYT2 PDHA1 PDHA2 PDHB PDHX PDK1 PDK2 PDK3 PDK4 PDP1 PDP2 PDPR PDXK PDXP PEMT PEX11A PFAS PFKFB1 PFKFB2 PFKFB3 PFKFB4 PFKL PFKM PFKP PGAM1
PGAM2 PGAM4 PGAP1 PGD PGK1 PGK2 PGLS PGM1 PGM2 PGP PGS1 PHGDH PHKA1 PHKA2 PHKB PHKG1 PHKG2 PHOSPHO1 PHOSPHO2 PHPT1 PHYH PI4K2A PI4K2B PI4KA PI4KB
PIGA PIGB PIGC PIGF PIGH PIGK PIGL PIGM PIGN PIGO PIGP PIGQ PIGS PIGT PIGU PIGV PIGW PIGX PIGY PIK3C2A PIK3C2B PIK3C2G PIK3C3 PIK3CA PIK3CB
PIK3CD PIK3CG PIK3R1 PIK3R2 PIK3R3 PIK3R4 PIK3R5 PIK3R6 PIKFYVE PIP4K2A PIP4K2B PIP5K1A PIP5K1B PIP5K1C PIP5KL1 PIPOX PISD PITPNB PKLR PKM PLA2G10 PLA2G12A PLA2G12B PLA2G1B PLA2G2A
PLA2G2C PLA2G2D PLA2G2E PLA2G2F PLA2G3 PLA2G4A PLA2G4B PLA2G4E PLA2G5 PLA2G6 PLA2G7 PLAAT3 PLCB1 PLCB2 PLCB3 PLCB4 PLCD1 PLCD3 PLCD4 PLCE1 PLCG1 PLCG2 PLCZ1 PLD1 PLD2
PLPP1 PLPP2 PLPP3 PMM1 PMM2 PMVK PNLIP PNLIPRP1 PNLIPRP2 PNLIPRP3 PNMT PNP PNPLA3 PNPO POLA1 POLA2 POLD1 POLD2 POLD3 POLD4 POLE POLE2 POLE3 POLE4 POLG
POLG2 POLR1A POLR1B POLR1C POLR1D POLR1E POLR1H POLR2A POLR2B POLR2C POLR2D POLR2E POLR2F POLR2G POLR2H POLR2I POLR2J POLR2J2 POLR2J3 POLR2K POLR2L POLR3A POLR3B POLR3C POLR3D
POLR3F POLR3G POLR3GL POLR3H POLR3K PON1 PON2 PON3 PPAT PPCDC PPCS PPOX PPT1 PPT2 PRDX6 PRIM1 PRIM2 PRODH PRODH2 PRPS1 PRPS1L1 PRPS2 PSAT1 PSPH PTDSS1
PTDSS2 PTGDS PTGES PTGES2 PTGIS PTGS1 PTS PYCR1 PYCR2 PYCR3 QARS QDPR QPRT RDH10 RDH11 RDH12 RDH16 RDH8 REV3L RFK RPE RPEL1 RPIA RPN1 RPN2
RRM1 RRM2 RRM2B SARDH SAT1 SAT2 SC5D SCLY SCP2 SDHA SDHB SDHC SDHD SDS SELENOI SEPHS1 SEPHS2 SGMS1 SGMS2 SGPL1 SGSH SHMT1 SHMT2 SI SLC27A5
SLC33A1 SMPD1 SMPD2 SMPD3 SMPD4 SMS SORD SPAM1 SPHK1 SPHK2 SPR SPTLC1 SPTLC2 SPTLC3 SQLE SRM ST3GAL1 ST3GAL2 ST3GAL3 ST3GAL4 ST3GAL5 ST3GAL6 ST6GAL1 ST6GALNAC1 ST6GALNAC3
ST6GALNAC4 ST6GALNAC5 ST6GALNAC6 ST8SIA1 ST8SIA5 STT3A STT3B SUCLA2 SUCLG1 SUCLG2 SUCLG2P2 SYNJ1 SYNJ2 TALDO1 TAT TBXAS1 TCIRG1 TDO2 TGDS TH THTPA TK1 TK2 TKFC TKT
TKTL1 TKTL2 TM7SF2 TPH1 TPH2 TPI1 TPK1 TPO TRDMT1 TRIT1 TUSC3 TYMP TYMS TYR TYRP1 UAP1 UAP1L1 UCK1 UCK2 UCKL1 UGCG UGDH UGP2 UGT1A1 UGT1A10
UGT1A3 UGT1A4 UGT1A5 UGT1A6 UGT1A7 UGT1A8 UGT1A9 UGT2A1 UGT2A2 UGT2A3 UGT2B10 UGT2B11 UGT2B15 UGT2B17 UGT2B28 UGT2B4 UGT2B7 UGT8 UMPS UPB1 UPP1 UPP2 UPRT UQCR10 UQCR11
UQCRB UQCRC1 UQCRC2 UQCRFS1 UQCRH UQCRHL UQCRQ URAD UROC1 UROS UXS1 XDH XYLB XYLT1 XYLT2

Set: Metabolism
